Relations of Homo sapiens BRD2 in MSigDB transcription factor motif sets, through Pathway Commons

BRD2 has its expression controlled by ARNT; ATF6; BACH1; BACH2; CEBPA; EGR1; EGR2; EGR3; GFI1; JUN; MAFG; MAX; MAZ; MYC; NFE2L1; NFE2L2; NKX2-1; NRF1; PAX4; PCBP1; RFX1; SP1; STAT1; TCF3; ZEB1.